Organism: Drosophila melanogaster
Source: TFLink, small- and large-scale evidence

Targets (13):
- SPARC (Secreted protein, acidic, cysteine-rich)
- RpS3A (Ribosomal protein S3A)
- CG11076 (uncharacterized protein)
- ATPsynbeta (ATP synthase, beta subunit)
- ap (apterous)
- CG34339-RB
- Ten-m (Tenascin major)
- CG34352-RA
- Diap1 (Death-associated inhibitor of apoptosis 1)
- mgl (Megalin)
- Pdk1 (Phosphoinositide-dependent kinase 1)
- ush (u-shaped)
- emc (extra macrochaetae)

Transcription factor: Taf1 (TBP-associated factor 1)
